# acquired thrombocytopenia

Organism: Xenopus tropicalis
Source: Alliance of Genome Resources disease annotations
Evidence codes: IEA electronic annotation

Associated genes (15):
- LOC105946938 (interleukin-1 beta-like): implicated via orthology, IEA based on IL1B (Hsa)
- abcc2 (ATP binding cassette subfamily C member 2): implicated via orthology, IEA based on ABCC2 (Hsa)
- LOC100494132 (Fc receptor-like protein 6): implicated via orthology, IEA based on FCGR2A (Hsa)
- LOC116406860 (Fc receptor-like protein 3): implicated via orthology, IEA based on FCGR3A (Hsa); IEA based on FCGR2A (Hsa)
- dpyd (dihydropyrimidine dehydrogenase): implicated via orthology, IEA based on DPYD (Hsa)
- XB5960289 (provisional ortholog of Fc receptor like 4): implicated via orthology, IEA based on FCGR2A (Hsa)
- fcrla (high affinity immunoglobulin gamma Fc receptor I): implicated via orthology, IEA based on FCGR2A (Hsa)
- il1b (interleukin 1 beta): implicated via orthology, IEA based on IL1B (Hsa)
- pecam1 (platelet and endothelial cell adhesion molecule 1): implicated via orthology, IEA based on PECAM1 (Hsa)
- LOC116406858 (high affinity immunoglobulin gamma Fc receptor I-like): implicated via orthology, IEA based on FCGR3A (Hsa); IEA based on FCGR2A (Hsa)
- LOC100494460 (Fc receptor-like protein 2): implicated via orthology, IEA based on FCGR2A (Hsa)
- fcgr1 (Fc receptor, IgG, high affinity I): implicated via orthology, IEA based on FCGR2A (Hsa)
- fcrlb (Fc receptor like B): implicated via orthology, IEA based on FCGR2A (Hsa)
- il10 (interleukin 10): implicated via orthology, IEA based on IL10 (Hsa)
- gstm1 (glutathione S-transferase mu 1): implicated via orthology, IEA based on GSTM1 (Hsa)

Identifier: DOID:11126
Synonyms: secondary thrombocytopenia
Parent terms: is a thrombocytopenia
